microRNA set: VAPA
Species: Homo sapiens
Database: miEAA, miRTarBase mature

microRNAs (24):
hsa-miR-101-3p hsa-miR-126-5p hsa-miR-1276 hsa-miR-129-5p hsa-miR-30a-5p hsa-miR-30b-5p hsa-miR-30c-5p hsa-miR-30d-5p hsa-miR-30e-5p hsa-miR-329-3p hsa-miR-342-3p hsa-miR-362-3p hsa-miR-3680-5p hsa-miR-377-3p hsa-miR-421 hsa-miR-4639-3p hsa-miR-4795-3p hsa-miR-6750-3p hsa-miR-6794-3p hsa-miR-6817-3p hsa-miR-6873-3p hsa-miR-7110-3p hsa-miR-7850-5p hsa-miR-8485
